microRNA set: muscle cell cellular homeostasis
Species: Homo sapiens
Database: miEAA, miRPathDB GO Biological process mature

microRNAs (2):
hsa-miR-21-5p, hsa-miR-27a-3p
